negative regulation of protein localization to cilium
Mus musculus, Gene Ontology annotations

Any process that stops, prevents or reduces the frequency, rate or extent of protein localization to cilium.

Identifier: GO:1903565
Synonyms: down regulation of protein localization to cilium; down-regulation of protein localization to cilium; downregulation of protein localization to cilium
Parent terms: is a regulation of protein localization to cilium; is a negative regulation of protein localization
Regulates: negatively regulates protein localization to cilium
Child terms with annotated genes: negative regulation of protein localization to ciliary membrane (4)
Aspect: biological process
Evidence codes: IBA biological aspect of ancestor; IEA electronic annotation; IMP mutant phenotype; ISO sequence orthology; ISS sequence or structural similarity

Genes annotated directly (3):
- Lztfl1 (leucine zipper transcription factor-like 1): involved in, IBA; IEA
- Gdi2 (GDP dissociation inhibitor 2): involved in, ISS; IEA; ISO
- Inpp5e (inositol polyphosphate-5-phosphatase E): acts upstream of or within, IMP (has input Pkd2) PMID:28154160; IMP (has input Tulp3) PMID:28154160; IMP (has input Gpr161) PMID:28154160

Further genes annotated to more specific terms (3):
Grk2, Arrb1, Ift27
